microRNA set: NONHSAG000838
Species: Homo sapiens
Database: miEAA, NPInter mature

microRNAs (15):
hsa-miR-138-2-3p, hsa-miR-4319, hsa-miR-367-3p, hsa-miR-363-5p, hsa-miR-92a-1-5p, hsa-miR-200c-3p, hsa-miR-1224-3p, hsa-miR-125a-3p, hsa-miR-429, hsa-miR-186-3p, hsa-miR-125b-5p, hsa-miR-200b-5p, hsa-miR-92b-3p, hsa-miR-25-3p, hsa-miR-452-3p
